microRNA set: U2-type precatalytic spliceosome (GO:0071005)
Species: Mus musculus
Database: miEAA, GO Annotations indirect mature

microRNAs (66):
- mmu-miR-1192
- mmu-miR-3470a
- mmu-miR-344-3p
- mmu-miR-669m-3p
- mmu-miR-301b-3p
- mmu-miR-3089-5p
- mmu-miR-335-3p
- mmu-miR-673-5p
- mmu-miR-467g
- mmu-miR-495-3p
- mmu-miR-804
- mmu-miR-1195
- mmu-miR-767
- mmu-miR-451a
- mmu-miR-27a-3p
- mmu-miR-532-5p
- mmu-miR-181a-5p
- mmu-miR-770-5p
- mmu-miR-338-3p
- mmu-miR-292a-5p
- mmu-miR-467f
- mmu-miR-337-3p
- mmu-miR-207
- mmu-miR-466e-3p
- mmu-miR-9-5p
- mmu-miR-3961
- mmu-miR-466n-3p
- mmu-miR-223-3p
- mmu-miR-5135
- mmu-miR-1892
- mmu-miR-136-5p
- mmu-miR-709
- mmu-miR-19b-3p
- mmu-miR-10a-5p
- mmu-miR-802-5p
- mmu-miR-190a-5p
- mmu-miR-126a-5p
- mmu-miR-7b-5p
- mmu-miR-129-1-3p
- mmu-miR-290a-5p
- mmu-miR-706
- mmu-miR-339-5p
- mmu-miR-541-5p
- mmu-miR-335-5p
- mmu-miR-758-3p
- mmu-miR-1896
- mmu-miR-5125
- mmu-miR-5123
- mmu-miR-297b-3p
- mmu-miR-3966
- mmu-miR-425-5p
- mmu-miR-125b-1-3p
- mmu-miR-129-2-3p
- mmu-miR-10b-5p
- mmu-miR-3058-5p
- mmu-miR-30e-5p
- mmu-miR-686
- mmu-miR-466a-3p
- mmu-miR-149-5p
- mmu-miR-27b-3p
- mmu-miR-344c-3p
- mmu-miR-466d-3p
- mmu-miR-5120
- mmu-miR-3572-3p
- mmu-miR-511-5p
- mmu-miR-139-5p
